# transmission of nerve impulse (GO:0019226)

Organism: Danio rerio
Source: FishEnrichr library GO Biological Process GeneRIF Predicted zscore
Set type: genes predicted for the term from their co-expression with genes already linked to it

Genes (83):
apc appa appb arhgap1 arnt2 atp6v0cb atp6v1aa atp6v1b2b c1qtnf4 cacna1aa cacna1ab cacna1da cacng2a camk1da camk1db camk2g1 ccdc136b cdk5r1b chd5 chn1 clstn1 cntn1b cplx2a crhb diras1a
dkk3a dmxl2 elavl4 en2a epha4a fabp7a fez1 furinb fus gabrb2a gja1b glra1 gphna gsk3ba kidins220b kif1b kif3a lurap1 macf1a map1b mapk8ip3 maptb mef2d mlc1 mstna
mtbl myo18aa ndrg4 npy nr2f1a nsfa ntn1b olfm1a pank2 pgk1 ppp3ca pth2 pvalb7 rab11a rac3b robo2 s100b s1pr1 scn8aa shox slc17a7a slc1a2b slc4a4a slc6a5 slc6a9
snap25a sptan1 stmn4 synj1 thrb wnk1b zbtb4 zeb1b
